Organism: Homo sapiens
Source: Enrichr library Rare Diseases AutoRIF ARCHS4 Predictions
Set type: genes associated with a disease
Resource: https://amp.pharm.mssm.edu/geneshot/

Genes (200):
HMGXB3, TFE3, USP19, SH3BP5L, PRKCSH, MAFK, GNB2, BTBD2, MGAT4B, FAM168B, GBF1, ANKRD52, CLUH, CARM1, GATAD2A, NPLOC4, ABCC1, MOGS, EEF2, LMNB2, EIF4G1, DCAF15, PIEZO1, TMEM259, RAI1,
RNF40, RAD23B, MYH9, NUCB1, CEP170B, CMTR1, PLXNB2, LASP1, ACIN1, RAB35, NELFB, BAG6, DAPK3, TPD52L2, SELENON, ACTN4, ATXN2L, HTT, TAOK2, TTYH3, CDC42BPB, RP11-958N24.1, APH1A, PRRC2A, PTPN23,
INTS1, FBRS, BCL9L, CLCN7, AKT1S1, DVL3, SUPT6H, EIF4H, ERF, SEC16A, LRRC59, NACC2, PPP1R12C, PRRC2B, SYMPK, ARHGEF2, MAPKAPK2, EIF3B, ISY1-RAB43, IRAK1, ARHGEF11, CAPN1, HNRNPUL1, NIBAN2, CALR,
CNOT12, SNRNP70, PRPF19, ARHGAP35, STRN4, FLNA, NFE2L1, PLEKHM2, SUPT5H, ZDHHC5, MLLT1, CHMP4B, REXO1, USP5, KDM5C, DNM2, CCAR2, PTBP1, MYO9B, SBF1, HDLBP, ANAPC2, WDR81, PCNX3, SCRIB,
TRAF7, OGFR, AP3D1, KHSRP, GPR107, GCN1, TBC1D9B, VARS1, NOP9, HNRNPUL2-BSCL2, SLC39A7, YKT6, PKM, USF2, RANGAP1, PRPF8, BLTP2, P4HB, HCFC1, SMG5, ZC3H7B, SDF4, CIC, DVL1, HNRNPL,
HDGF, UBTF, RUSF1, SKI, CHERP, MINK1, FBXL19, ARFGAP1, GANAB, SLC4A2, GRINA, MPRIP, PPP1R9B, TRIM28, TLN1, KLF16, BCAR1, MYO1C, SENP3, GNB1, TMEM63B, LAMP1, SEC61A1, SRRM2, GAK,
SART1, SCAF1, RAB5C, U2AF2, ABL1, TNRC18, INF2, PSMD3, MAZ, SBNO2, CAPNS1, RPS6KA4, NCOR2, CENPB, SZRD1, DNAJC5, CNOT3, LMNA, LONP1, HIRA, PNPLA6, AKT1, CHPF2, NACC1, NEURL4,
UPF1, PRR12, FLII, XAB2, SEPTIN9, ATN1, BSG, SREBF2, GTF3C1, PPP6R1, SRCAP, CLPTM1, PIP5K1C, INPPL1, MAFG, PHRF1, UBA1, ATXN7L3, WDR1, PTPA, NUMA1, NDST1, RAVER1, PKD1P1, ZNF865

Gene set: Tuberous sclerosis type 2
